GO term: mismatched DNA binding
Species: Pseudomonas aeruginosa PAO1
Database: Gene Ontology annotations
Description: Binding to a double-stranded DNA region containing one or more mismatches.
Identifier: GO:0030983
Synonyms: mispair binding; mispaired DNA binding
Parent terms: is a double-stranded DNA binding
Child terms with annotated genes: adenine/guanine mispair binding (1)
Aspect: molecular function
Evidence codes: IBA biological aspect of ancestor; IEA electronic annotation

Genes annotated directly (2):
- mutL (DNA mismatch repair protein): enables, IEA
- mutS (DNA mismatch repair protein MutS): enables, IEA; IBA

Further genes annotated to more specific terms (1):
mutY
